Relations of Homo sapiens FTH1P23 in curated interaction databases, through Pathway Commons

FTH1P23 interacts with TRIM25 (BioGRID) [PMID 29117863].